# T1 nucleus pulposus

Organism: Mus musculus
Source: Alliance of Genome Resources curated wild-type expression
Aspect: anatomical structure

Genes expressed here (1):
- Eif2b1 (eukaryotic translation initiation factor 2B, subunit alpha): (TS23, RNA in situ) PMID:21267068

Identifier: EMAPA:19491
Parent terms: is a nucleus pulposus; part of T1 intervertebral disc
